Compound: TAMSULOSIN
Species: Homo sapiens
Database: DSigDB
Evidence: approved drug, PubChem bioassay activity

Targets (3):
- ADRA1A (adrenoceptor alpha 1A): Ki 5.01e-05 uM; Ki 0.00019 uM; Ki 0.0002 uM
- ADRA1B (adrenoceptor alpha 1B): Ki 0.000631 uM; Ki 0.002 uM
- ADRA1D (adrenoceptor alpha 1D): Ki 0.0001 uM; Ki 0.0002 uM
